Set: growthsuppressive
Species: Homo sapiens
Database: Harmonizome dataset GeneRIF Biological Term Annotations
Set type: biological term
Association: gene-biological term associations from literature-supported statements describing functions of genes
Measurement: association by literature curation

Genes (20):
- APC (APC regulator of Wnt signaling pathway)
- CLU (clusterin)
- DLC1 (DLC1 Rho GTPase activating protein)
- ERCC6 (ERCC excision repair 6, chromatin remodeling factor)
- EZR (ezrin)
- FLT3 (fms related receptor tyrosine kinase 3)
- IFIH1 (interferon induced with helicase C domain 1)
- IGFBP3 (insulin like growth factor binding protein 3)
- MIR124-1 (microRNA 124-1)
- MIR155 (microRNA 155)
- MIR21 (microRNA 21)
- NKX3-1 (NK3 homeobox 1)
- PIK3CA (phosphatidylinositol-4,5-bisphosphate 3-kinase catalytic subunit alpha)
- PTEN (phosphatase and tensin homolog)
- RASSF5 (Ras association domain family member 5)
- SKI (SKI proto-oncogene)
- TNS2 (tensin 2)
- TP53 (tumor protein p53)
- VHL (von Hippel-Lindau tumor suppressor)
- YAP1 (Yes1 associated transcriptional regulator)
